# pelvic fin morphogenesis

Organism: Danio rerio
Source: ZFIN single-gene phenotypes, by affected structure or process
Aspect: biological process

The process in which the anatomical structures of the pelvic fin are generated and organized. Pelvic fins are bilaterally paired fins mounted in a ventral-lateral position on most fish. These fins are used primarily for lateral mobility and propulsion.

Genes whose perturbation gives this phenotype (1):
- tbx4 (T-box transcription factor 4): (arrested) tbx4<gi1/gi1> ZDB-PUB-160220-10; (arrested) tbx4<mq6/mq6> ZDB-PUB-160220-10; (arrested) tbx4<gi1/+>; tbx4<mq6/+> ZDB-PUB-160220-10

Identifier: GO:0035139
Parent terms: is a fin morphogenesis; part of pelvic fin development
Child terms with annotated genes: embryonic pelvic fin morphogenesis (1)
